Organism: Rattus norvegicus
Source: Alliance of Genome Resources disease annotations
Evidence codes: IEA electronic annotation

Associated genes (1):
- Lmnb1 (lamin B1): implicated via orthology, IEA based on LMNB1 (Hsa)

Disease: autosomal dominant primary microcephaly 26
A primary microcephaly that is characterized by progressive microcephaly beginning at birth and associated with global developmental delay with variably impaired intellectual development and that has material basis in heterozygous mutation in the LMNB1 gene on chromosome 5q23.
Identifier: DOID:0051037
Synonyms: LMNB1-RELATED PRIMARY MICROCEPHALY; MCPH26; MICROCEPHALY 26, PRIMARY, AUTOSOMAL DOMINANT; primary autosomal dominant microcephaly 26
Parent terms: is a autosomal dominant primary microcephaly
